Disease: pseudoxanthoma elasticum
Species: Saccharomyces cerevisiae S288C
Database: Alliance of Genome Resources disease annotations
Description: A connective tissue disease that is characterized by the accumulation of deposits of calcium and other minerals in elastic fibers, which are a component of connective tissue, this can result in changes in the skin, eyes, cardiovascular system and gastrointestinal system.
Identifier: DOID:2738
Synonyms: Groenblad-Strandberg syndrome; Gronblad Strandberg Syndrome; Incomplete Pseudoxanthoma Elasticum; PXE
Parent terms: is a autosomal recessive disease; is a vascular hemostatic disease; is a connective tissue disease; is a Skin Abnormalities; is a Genetic Skin Diseases
Evidence codes: IEA electronic annotation

Associated genes (5):
- BPT1 (ATP-binding cassette bilirubin transporter BPT1): implicated via orthology, IEA based on ABCC6 (Hsa); IEA based on ABCC6 (Hsa), Abcc6 (Mmu), Abcc6 (Rno)
- CTA1 (catalase A): implicated via orthology, IEA based on CAT (Hsa)
- CTT1 (catalase T): implicated via orthology, IEA based on CAT (Hsa)
- SOD2 (superoxide dismutase SOD2): implicated via orthology, IEA based on SOD2 (Hsa)
- YCF1 (ATP-binding cassette glutathione S-conjugate transporter YCF1): implicated via orthology, IEA based on ABCC6 (Hsa), Abcc6 (Mmu), Abcc6 (Rno); IEA based on ABCC6 (Hsa)
